Relations of Homo sapiens CBLL2 in curated interaction databases, through Pathway Commons

CBLL2 interacts with COL1A1 (BioGRID) [PMID 33961781]; COL1A2 (BioGRID) [PMID 33961781]; CYSRT1 (IntAct/BioGRID) [PMID 32296183]; KRTAP12-2 (IntAct/BioGRID) [PMID 32296183]; LONRF1 (IntAct/BioGRID) [PMID 32296183]; MAPK9 (IntAct/BioGRID) [PMID 32296183]; MDFI (IntAct/BioGRID) [PMID 32296183]; PIH1D2 (IntAct/BioGRID) [PMID 32296183]; POF1B (BioGRID) [PMID 33961781]; PPP2R2C (BioGRID) [PMID 33961781]; PPP2R2D (IntAct/BioGRID) [PMID 26186194, 28514442, 33961781]; PRR13 (IntAct/BioGRID) [PMID 32296183]; S100A7A (BioGRID) [PMID 33961781]; SERTAD4 (IntAct/BioGRID) [PMID 26186194, 28514442, 33961781]; SRSF10 (IntAct/BioGRID) [PMID 26186194, 28514442, 33961781]; TP53 (BioGRID) [PMID 27249653]; VIRMA (IntAct/BioGRID) [PMID 26186194, 28514442, 33961781]; WTAP (IntAct/BioGRID) [PMID 26186194, 28514442, 33961781]; ZC3H13 (IntAct/BioGRID) [PMID 26186194, 28514442, 33961781].